Immunoproteasome complex (IP)
Therapeutic Target Database, clinical trial target

Synonyms: i-proteasome complex

Drugs by highest clinical status
Phase 2: KZR-616
Patented: Peptide analog 10 (inhibitor); Peptide analog 40 (inhibitor); PMID29865878-Compound-41 (inhibitor); PMID29865878-Compound-38 (inhibitor); Peptide analog 30 (inhibitor); Peptide analog 16 (inhibitor); Peptide analog 26 (inhibitor); Peptide analog 24 (inhibitor); PMID29865878-Compound-54 (inhibitor); PMID29865878-Compound-56 (inhibitor); Peptide analog 32 (inhibitor); Peptide analog 43 (inhibitor); PMID29865878-Compound-52 (inhibitor); Peptide analog 12 (inhibitor); Peptide analog 18 (inhibitor); PMID29865878-Compound-50 (inhibitor); PMID29865878-Compound-60 (inhibitor); PMID29865878-Compound-42 (inhibitor); Peptide analog 35 (inhibitor); Peptide analog 42 (inhibitor); PMID29865878-Compound-47 (inhibitor); Peptide analog 29 (inhibitor); Peptide analog 9 (inhibitor); PMID29865878-Compound-39 (inhibitor); Peptide analog 22 (inhibitor); PMID29865878-Compound-45 (inhibitor); Peptide analog 15 (inhibitor); Peptide analog 20 (inhibitor); PMID29865878-Compound-40 (inhibitor)
